Organism: Mus musculus
Source: Gene Ontology annotations
Aspect: cellular component
Evidence codes: IBA biological aspect of ancestor; IC inferred by curator; IEA electronic annotation; ISO sequence orthology

Genes annotated directly (3):
- Acacb (acetyl-Coenzyme A carboxylase beta): part of, ISO; IEA
- Hadha (hydroxyacyl-CoA dehydrogenase trifunctional multienzyme complex subunit alpha): part of, IEA; IBA; ISO
- Hadhb (hydroxyacyl-CoA dehydrogenase trifunctional multienzyme complex subunit beta): part of, IC (part of heart) PMID:17116638; IBA; ISO; IEA

GO term: mitochondrial fatty acid beta-oxidation multienzyme complex
A multienzyme complex possessing three activities in two subunits (alpha and beta) that catalyzes three steps of the fatty acid beta-oxidation cycle within the mitochondrial matrix. The alpha subunit comprises the enoyl-CoA hydratase (ECH) and 3-hydroxyacyl-CoA dehydrogenase (HACD) activities, and the beta subunit contains the acetyl-CoA C-acyltransferase (KACT)/thiolase activity.
Identifier: GO:0016507
Parent terms: is a fatty acid beta-oxidation multienzyme complex; is a mitochondrial protein-containing complex; part of mitochondrial matrix
